transport across blood-brain barrier
Drosophila melanogaster, Gene Ontology annotations

The directed movement of substances (e.g. macromolecules, small molecules, ions) through the blood-brain barrier.

Identifier: GO:0150104
Synonyms: transport across BBB; transport across blood brain barrier
Parent terms: is a vascular transport
Aspect: biological process
Evidence codes: IGI genetic interaction; IMP mutant phenotype

Genes annotated directly (3):
- Apoltp (Apolipoprotein lipid transfer particle): involved in, IMP PMID:38782979
- LpR1 (Lipophorin receptor 1): involved in, IGI with LpR1 (has input Apoltp) PMID:25275323; IGI with LpR1 PMID:38782979
- LpR2 (Lipophorin receptor 2): involved in, IGI with LpR1 (has input Apoltp) PMID:25275323; IGI with LpR1 PMID:38782979
